# DLX3 (distal-less homeobox 3)

Organism: Homo sapiens
Source: ChEA3 tissue library, colon
Content: genes co-expressed with the factor in samples of this tissue

Co-expressed genes (300):
FAM178B, NANOS3, FBXO47, RP11-108F13.2, CYP2A7, FMO9P, RIMKLBP1, FRG1FP, CLUL1, PCDHA6, TMEM267, EN1, RP11-542C16.2, CFAP184, RP11-101E3.5, ANKRD34A, HOXD12, RP11-231P20.6, EIF1P3, CTD-3035D6.1, EIF5AP2, TPO, TMPRSS11BNL, SUGT1P2, DDO,
ZNF628, RBMX2, KB-226F1.4, H2BC19P, CH17-385C13.2, NRTN, RP11-51L5.5, SLC25A27, RAMAC, B9D1, TREM2, MAP9, AOC4P, FBXL9P, CTD-2207O23.12, ROM1, RP11-488C13.1, CEP19, DBP, SLC35G2, TTLL11, RAB42, PLA2G5, PRELID3A, H2BP2,
CFAP91, SPTB, RP11-339B9.1, CSTL1, RP11-680E19.1, KLHL11, APOO, INSYN1, HSPA13, FAH, KCNQ4, AC098614.2, FITM2, CCDC22, ITGB1BP2, RBBP9, SKIC3, EGFEM1P, LHX6, SCARF2, NAP1L1P1, DYNC1I1, NEFH, SLFN12, AMZ2P1,
MTND4P30, CATIP, SLC30A2, CTD-2349B8.1, RBBP7, RP11-229P13.2, PNMA1, NAP1L5, CABYR, REEP1, JKAMP, AF277315.19, MAGEB6B, CAMK1, HMGB1P8, PRICKLE4, B4GAT1, LIN37, MRO, PRR23C, ST20-MTHFS, SPATA7, KLHL25, ZNF461, RP11-485B17.9,
ADCY3, CTD-2127O16.2, SNRPGP16, UBE2V1P10, PELO, SGSM1, HSD17B13, RP11-89K11.1, ZNF436, RP1-139G21.4, RP3-495O10.1, RP5-1014O16.10, CTD-3216D2.4, AC007115.3, ADAM11, TMEM233, HEYL, ARMC8, ZFYVE1, DNAJB12, NOTO, ADK, PRR20FP, ZNF182, NOX4,
CCNL1, RP11-301M17.1, AC007557.5, RP11-58O3.1, CTC-281M20.3, IZUMO2, RP11-351N4.4, CEP20, RAB3IP, MTND3P8, RP11-686N4.1, KRTAP20-3, DIABLO, RP5-837O21.8, RP6-14C6.3, PELI2, NDUFA5P7, RP11-93B21.1, C1QTNF7, GRAMD4P4, RP11-463M14.1, SPTLC1P2, RP11-144A16.5, RP11-5C23.4, RP5-1114G22.1,
CTD-2197M16.1, RP11-576N17.6, DEFB117, RP11-810F22.1, RP11-107P7.2, RP11-529A4.10, RP11-541G7.4, RP1-81D8.6, RP11-467L19.6, RP13-526J3.1, ZNF519P2, RP11-373F14.1, RP11-368M16.8, AC009161.1, CTD-2537L20.1, RP3-433G13.1, RP11-478L17.1, RP11-536P16.8, RP11-598F17.2, RP3-380C13.2, RPL37P21, AB019438.66, AC004866.1, AC005042.1, AC005176.1,
AC005176.3, AC006133.3, AC006499.9, AC007274.5, AC007322.5, AC008622.1, AC008641.1, AC009121.1, AC010154.2, AC010518.3, AC011380.1, AC012363.1, AC015818.6, AC016734.1, AC018902.1, AC022210.1, AC023274.4, AC026449.1, AC055866.1, AC063956.1, AC063956.2, AC069157.1, AC069499.1, AC073130.2, AC097463.2,
AC098784.1, AC104581.1, AC105009.1, AC137675.1, AF196972.10, AL049872.1, AL135842.1, AL138751.1, AL158839.1, AL162426.1, AL356135.1, AP000350.8, AP001888.1, BTG4P1, CDY12P, CDY13P, CDY15P, CDY8P, CH17-184J24.2, CH17-184J24.3, CH17-184J24.4, CH17-184J24.5, CH17-220P3.1, CH17-220P3.2, CH17-220P3.3,
CH17-223I5.7, CR759815.1, CR847794.1, CT476828.1, CT476828.10, CT476828.12, CT476828.13, CT476828.14, CT476828.15, CT476828.16, CT476828.17, CT476828.18, CT476828.19, CT476828.2, CT476828.23, CT476828.24, CT476828.25, CT476828.3, CT476828.4, CT476828.6, CT476828.7, CT476828.8, CT476828.9, CTA-125H2.3, CTD-2057D4.2,
CTD-2151L9.2, CTD-2194M22.1, CTD-2526L21.2, CTD-3093M3.1, CYP3A137P, CYP3A54P, DEFB105B, DEFB113, DNAJC19P2, FAM90A22, GNG5P1, GPM6BP1, GPM6BP2, GPM6BP3, GU182338.2, GU182339.6, GU182343.5, GU182351.11, GU182354.3, GU182358.3, HLA-DQB3, HLA-N, HPRT1P3, HSFY7P, HSFY8P,
IGHD1-1, IGHD1-14, IGHD1-20, IGHD1-26, IGHD1-7, IGHD1OR15-1A, IGHD1OR15-1B, IGHD2-21, IGHD2OR15-2A, IGHD2OR15-2B, IGHD3OR15-3A, IGHD3OR15-3B, IGHD4-11, IGHD4-17, IGHD4-23, IGHD4-4, IGHD4OR15-4A, IGHD4OR15-4B, IGHD5-12, IGHD5-18, IGHD5-24, IGHD5-5, IGHD5OR15-5A, IGHD5OR15-5B, IGHD6-13
